Organism: Mus musculus
Source: miEAA, miRPathDB GO Biological process mature

microRNAs (7):
mmu-miR-669g mmu-miR-378b mmu-miR-7085-3p mmu-miR-100-3p mmu-miR-1948-3p mmu-miR-186-5p mmu-miR-27a-5p

microRNA set: protein-containing complex assembly
